Panel: Microcephaly
Organism: Homo sapiens
Source: PanelApp Australia gene panels (green: diagnostic grade; amber: borderline; red: low evidence) (part 2 of 2)
This panel was developed and is maintained by VCGS. It contains genes associated with primary microcephaly as well as complex disorders where microcephaly is a significant feature, generally where reported >-3SD. This panel has been compared against the Genomics England 'Severe microcephaly' panel V2.2 with all discrepancies resolved and reciprocal feedback provided to Genomics England, September 2020.
Parent terms: is a Dysmorphic and congenital abnormality syndromes

Genes on the panel, continued:
- CKAP2L: green, (biallelic; Filippi syndrome	(MIM#272440)) PMID:29473684 PMID:25439729
- MYH10: green, (monoallelic; AD complex neurodevelopmental disorder  with or without congenital anomalies (MONDO:0100465)) PMID:24825879 PMID:24901346
- MFSD2A: green, (biallelic; Microcephaly 15, primary, autosomal recessive, MIM# 616486) PMID:26005865 PMID:26005868
- PTPN23: green, (biallelic; Neurodevelopmental disorder and structural brain anomalies with or without seizures and spasticity, MIM# 618890) PMID:31395947 PMID:29899372
- HDAC8: green, (x-linked; Cornelia de Lange syndrome 5, MIM#	300882) PMID:24403048
- UBE3B: green, (biallelic; Kaufman oculocerebrofacial syndrome, MIM# 244450; MONDO:0009485) PMID:23200864 PMID:23200864
- SNW1: green, (monoallelic; Neurodevelopmental disorder (MONDO:0700092), SNW1-related) PMID:40608414
- TSEN54: green, (biallelic; Pontocerebellar hypoplasia type 2A (MIM#277470) and type 4 (MIM#225753)) PMID:20952379 PMID:20301773
- NAA20: green, (biallelic; Intellectual developmental disorder, autosomal recessive 73, MIM# 619717)
- RNF113A: green, (x-linked; Trichothiodystrophy 5, nonphotosensitive; OMIM #300953) PMID:25612912 PMID:31793730
- CENPT: amber, (biallelic; Syndromic disease, MONDO: 0002254, CENPT-related) PMID:29228025
- GTPBP2: green, (biallelic; Jaberi-Elahi syndrome, MIM#617988) PMID:26675814 PMID:29449720
- CEP63: amber, (biallelic; Seckel syndrome 6, MIM#614728) PMID:21983783 PMID:26158450
- CLTC: amber, (monoallelic; Mental retardation, autosomal dominant 56 (MIM#617854)) PMID:31776469
- TTI2: green, (biallelic; Mental retardation, autosomal recessive 39 (MIM#615541)) PMID:32061250 PMID:23956177
- NARS1: green, (both monoallelic and biallelic; Neurodevelopmental disorder with microcephaly, impaired language, and gait abnormalities, autosomal recessive - MIM#619091; Neurodevelopmental disorder with mic) PMID:32738225 PMID:32788587
- GPKOW: green, (x-linked; syndromic disease, MONDO:0002254, GPKOW-related) PMID:28612833
- ZBTB18 (zinc finger and BTB domain containing 18): green, (monoallelic; Mental retardation, autosomal dominant 22, MIM# 612337) PMID:29573576
- VPS50: green, (biallelic; Neurodevelopmental disorder with microcephaly, seizures, and neonatal cholestasis , MIM#619685; Neonatal cholestatic liver disease) PMID:34037727
- VARS1: green, (biallelic; Neurodevelopmental disorder with microcephaly, seizures, and cortical atrophy; OMIM #617802) PMID:30755616 PMID:30755602
- CUL1: green, (monoallelic; Neurodevelopmental disorder, MONDO:0700092, CUL1-related)
- TUBGCP2: green, (biallelic; Lissencephaly; pachygyria) PMID:31630790
- RAB3GAP1: green, (biallelic; Warburg micro syndrome 1, MIM# 600118) PMID:15696165 PMID:20512159
- TPR: red, (monoallelic; Intellectual developmental disorder, autosomal recessive 79, MIM# 620393) PMID:34494102
- TSEN15: green, (biallelic; Pontocerebellar hypoplasia, type 2F MIM#617026) PMID:27392077
- CENPE: red, (biallelic; Microcephaly 13, primary, autosomal recessive (MIM#616051)) PMID:24748105 PMID:30086807
- HPDL: green, (biallelic; Neurodevelopmental disorder with progressive spasticity and brain white matter abnormalities (MIM#619026)) PMID:33188300
- RUSC2: amber, (biallelic; Mental retardation, autosomal recessive 61, MIM#	617773) PMID:27612186
- PCNT: green, (biallelic; Microcephalic osteodysplastic primordial dwarfism, type II, MIM# 210720; MONDO:0008872) PMID:18174396 PMID:12210304
- AP3B2: green, (biallelic; Developmental and epileptic encephalopathy 48, MIM# 617276) PMID:27431290 PMID:27866705
- CAMK2B: green, (monoallelic; Mental retardation, autosomal dominant 54, MIM#	617799; microcephaly) PMID:32875707
- CDT1: green, (biallelic; Meier-Gorlin syndrome 4, MIM# 613804; MONDO:0013431) PMID:21358632 PMID:21358631
- PQBP1: green, (x-linked; Renpenning syndrome, MIM# 309500)
- THAP12: red, (monoallelic; Neurodevelopmental disorder, MONDO:0700092, THAP12-related)
- CDK5RAP2 (CDK5 regulatory subunit associated protein 2): green, (biallelic; Microcephaly 3, primary, autosomal recessive, MIM# 604804; MONDO:0011488) PMID:15793586 PMID:22887808
- USP18: red, (biallelic; Pseudo-TORCH syndrome 2 MIM#617397) PMID:27325888 PMID:31940699
- PIP5K1C: green, (monoallelic; Neurodevelopmental disorder with intellectual, visual, and language impairment MIM#621635) PMID:37451268
- GIT1: green, (biallelic; Neurodevelopmental disorder, MONDO:0700092, GIT1-related) PMID:42360756
- CETN3: red, (biallelic; microcephaly, MONDO:0001149, CETN3-related) PMID:40926052
- DNA2 (DNA replication helicase/nuclease 2): green, (biallelic; Seckel syndrome 8, MIM#615807) PMID:24389050 PMID:31045292
- GTF3C1: amber, (biallelic; Neurodevelopmental disorder, MONDO:0700092, GTF3C1-related)
- BRD4: green, (monoallelic; Cornelia de Lange syndrome 6, MIM# 620568) PMID:29379197 PMID:30302754
- CPAP: green, (biallelic; Microcephaly 6, primary, autosomal recessive, MIM# 608393, MONDO:0012029; Seckel syndrome 4, MIM# 613676, MONDO:0013358) PMID:15793586 PMID:16900296
- SUPV3L1 (Suv3 like RNA helicase): green, (biallelic; Mitochondrial disease, MONDO:0044970, SUPV3L1-related) PMID:39596606 PMID:35023579
- GMNN: green, (monoallelic; Meier-Gorlin syndrome 6, MIM#	616835) PMID:26637980
- KNL1: green, (biallelic; Microcephaly 4, primary, autosomal recessive, MIM# 604321; MONDO:0011437) PMID:22983954 PMID:26626498
- POGZ: green, (monoallelic; White-Sutton syndrome, MIM# 616364) PMID:26942287
- BRCA2: green, (biallelic; Fanconi anemia, complementation group D1	(MIM#605724))
- TBC1D20: green, (biallelic; Warburg micro syndrome 4, MIM# 615663) PMID:24239381
- DOHH: green, (biallelic; Neurodevelopmental disorder with microcephaly, cerebral atrophy, and visual impairment, MIM# 620066)
- DTYMK: green, (biallelic; Neurodegeneration, childhood-onset, with progressive microcephaly (MIM# 619847)) PMID:34918187 PMID:31271740
- TNPO2: green, (monoallelic; Intellectual developmental disorder with hypotonia, impaired speech, and dysmorphic facies, MIM# 619556) PMID:34314705
- TOGARAM1: red, (biallelic; Cleft of the lip and palate; Microphthalmia) PMID:32747439
- PHC1: amber, (biallelic; Microcephaly 11, primary, autosomal recessive, MIM#615414) PMID:23418308
- CARS1: green, (biallelic; Microcephaly, developmental delay, and brittle hair syndrome, MIM# 618891) PMID:41121266 PMID:39963003
- TTC5: green, (biallelic; Neurodevelopmental disorder with cerebral atrophy and variable facial dysmorphism , MIM#619244; Intellectual disability) PMID:29302074 PMID:32439809
- DIAPH1: green, (biallelic; Progressive microcephaly-seizures-cortical blindness-developmental delay syndrome, MONDO:0014714)
- NUP107: green, (biallelic; Galloway-Mowat syndrome 7, MIM# 618348) PMID:28280135 PMID:28117080
- TRAPPC12: green, (biallelic; Encephalopathy, progressive, early-onset, with brain atrophy and spasticity, MIM# 617669) PMID:32369837 PMID:28777934
- TOMM7: green, (biallelic; Garg-Mishra progeroid syndrome, MIM# 620601) PMID:36299998 PMID:36282599
- STAG1: amber, (monoallelic; Mental retardation, autosomal dominant 47, MIM# 617635) PMID:28119487
- FANCA: green, (biallelic; Fanconi anemia, complementation group A	(MIM#227650)) PMID:20301575
- NAPB: green, (biallelic; Developmental and epileptic encephalopathy 107 MIM#620033) PMID:26235277 PMID:28097321
- PPFIBP1: green, (biallelic; Neurodevelopmental disorder with seizures, microcephaly, and brain abnormalities, MIM# 620024) PMID:35830857
- FANCE: green, (biallelic; Fanconi anemia, complementation group E, MIM#600901)
- ERCC4: green, (biallelic; Fanconi anemia, complementation group Q	(MIM#615272); Cockayne syndrome	(MIM#278760))
- FRA10AC1: green, (biallelic; Neurodevelopmental disorder with growth retardation, dysmorphic facies, and corpus callosum abnormalities, MIM# 620113) PMID:34694367
- SMARCA5: green, (monoallelic; Neurodevelopmental disorder MONDO:0700092, SMARCA5-related) PMID:33980485
- JKAMP: green, (biallelic; Neurodevelopmental disorder with seizures and impaired intellectual and language development, MIM#	621533) PMID:41643666
- BCAS3 (BCAS3 microtubule associated cell migration factor): green, (biallelic; Hengel-Maroofian-Schols syndrome, MIM# 619641) PMID:34022130
- CDKL5: amber, (x-linked; Epileptic encephalopathy, early infantile, 2 (MIM#300672)) PMID:15689447 PMID:19396824
- KIF15: red, (biallelic; Braddock-Carey syndrome 2 - MIM#619981) PMID:28150392
- CEP295: green, (biallelic; Seckel syndrome 11, OMIM # 620767)
- RNU4ATAC: green, (biallelic; Microcephalic osteodysplastic primordial dwarfism, type I,   MIM# 210710) PMID:21474760 PMID:20301772
- LMNB1: green, (monoallelic; Microcephaly 26, primary, autosomal dominant, MIM# 619179; Global developmental delay) PMID:32910914 PMID:33033404
- KCNJ6: green, (monoallelic; Keppen-Lubinsky syndrome, MIM# 614098; MONDO:0013572) PMID:25620207 PMID:29852244
- ASAP2: amber, (both monoallelic and biallelic; Neurodevelopmental disorder, MONDO:0700092, ASAP2-related) PMID:40770811 PMID:28191890
- WLS (Wnt ligand secretion mediator): green, (biallelic; Syndromic structural birth defects)
- IGF1R: green, (both monoallelic and biallelic; Insulin-like growth factor I, resistance to, MIM#	270450) PMID:14657428 PMID:25040157
- RBL2: amber, (biallelic; Severe motor and cognitive impairment; Intellectual disability) PMID:32105419
- ZFTRAF1: amber, (biallelic; Neurodevelopmental disorder and microcephaly, MONDO:0700092, CYHR1-related)
- TPRKB: green, (biallelic; Galloway-Mowat syndrome 5, MIM# 617731) PMID:28805828 PMID:30053862
- CHD4 (chromodomain helicase DNA binding protein 4): amber, (monoallelic; Sifrim-Hitz-Weiss syndrome (MIM#617159)) PMID:31388190
- SMC3 (structural maintenance of chromosomes 3): green, (monoallelic; Cornelia de Lange syndrome 3, MIM#	610759)
- FANCC: green, (biallelic; Fanconi anemia, complementation group C	(MIM#227645)) PMID:20301575
- IGF1: green, (biallelic; Growth retardation with deafness and mental retardation due to IGF1 deficiency, MIM#	608747) PMID:15769976 PMID:14684690
- ARPC4: green, (monoallelic; Neurodevelopmental disorder, ARPC4-related MONDO#0700092) PMID:35047857
- ADD3: amber, (biallelic; Cerebral palsy, spastic quadriplegic, 3	617008) PMID:29768408
- ORC6: green, (biallelic; Meier-Gorlin syndrome 3, MIM# 613803)
- ATP9A: green, (biallelic; Neurodevelopmental disorder with poor growth and behavioural abnormalities, MIM# 620242) PMID:34379057 PMID:34764295
- DMRTA2: amber, (biallelic; Microcephaly, MONDO:0001149, DMRTA2-related) PMID:40541527 PMID:26757254
- SMC5: green, (biallelic; Atelis syndrome 2, MIM# 620185) PMID:36333305
- DPM1: green, (biallelic; Congenital disorder of glycosylation, type Ie 608799) PMID:10642602
- DPP6: red, (monoallelic; Intellectual disability, autosomal dominant 33 (MIM#616311)) PMID:23832105
- PRIM1: green, (biallelic; Primordial dwarfism-immunodeficiency-lipodystrophy syndrome, MONDO:0859276) PMID:33060134 PMID:38773012
- TUBGCP4: green, (biallelic; Microcephaly and chorioretinopathy, autosomal recessive, MIM#616335) PMID:25817018
- KIF14: green, (biallelic; Microcephaly 20, primary, autosomal recessive, MIM# 617914) PMID:28892560 PMID:29343805
- FLVCR1: green, (biallelic; Neurodevelopmental disorder with microcephaly, absent speech, and hypotonia, MIM#621060) PMID:39306721
- BORCS5: green, (biallelic; Neurodegeneration, infantile-onset, with optic atrophy and structural brain abnormalities 2, MIM# 621704) PMID:40385417
- TMEM222 (transmembrane protein 222): green, (biallelic; Neurodevelopmental disorder with motor and speech delay and behavioural abnormalities, MIM# 619470; Intellectual disability) PMID:33824500
- CLDN5: green, (monoallelic; Syndromic disorder, MONDO:0002254, CLDN5-related)
- ZIC1: green, (monoallelic; Structural brain anomalies with impaired intellectual development and craniosynostosis; OMIM #618736)
- LMNB2: green, (monoallelic; Microcephaly 27, primary, autosomal dominant, MIM# 619180; Congenital microcephaly) PMID:33033404
- AP4E1: green, (biallelic; Spastic paraplegia 51, autosomal recessive, MIM# 613744) PMID:20972249 PMID:21620353
- UNC80: green, (biallelic; Hypotonia, infantile, with psychomotor retardation and characteristic facies 2, MIM# 616801; MONDO:0014777) PMID:26708751 PMID:26708753
- EIF3F: green, (biallelic; EIF3F-related neurodevelopmental disorder; Mental retardation, autosomal recessive 67, MIM# 618295)
- SHMT2: green, (biallelic; Neurodevelopmental disorder with cardiomyopathy, spasticity, and brain abnormalities (NEDCASB), MIM#619121; Congenital microcephaly) PMID:33015733
- VRK1: green, (biallelic; Pontocerebellar hypoplasia type 1A MIM#607596) PMID:19646678 PMID:24126608
- UBA5: green, (biallelic; Epileptic encephalopathy, early infantile, 44 (MIM#617132)) PMID:27545674 PMID:27545681
- NUP37: red, (biallelic; Microcephaly 24, primary, autosomal recessive, MIM# 618179) PMID:30179222
- GPT2: green, (biallelic; Neurodevelopmental disorder with microcephaly and spastic paraplegia, MIM# 616281) PMID:27601654 PMID:25758935
- MYCN: green, (monoallelic; Feingold syndrome 1, MIM#	164280) PMID:18470948
- VPS51: green, (biallelic; Pontocerebellar hypoplasia, type 13, MIM#	618606) PMID:40565173 PMID:30624672
- NCAPD3: amber, (biallelic; Microcephaly 22, primary, autosomal recessive, MIM# 617984) PMID:27737959
- OSGEP: green, (biallelic; Galloway-Mowat syndrome 3, MIM# 617729) PMID:28805828 PMID:28272532
- SMO: green, (biallelic; Microcephaly, congenital heart disease, polydactyly, aganglionosis; Pallister-Hall-like syndrome	, MIM#241800) PMID:32413283
- NCAPH (non-SMC condensin I complex subunit H): red, (biallelic; Microcephaly 23, primary, autosomal recessive 617985) PMID:27737959
- MECP2: green, (x-linked; Rett syndrome, MIM# 312750; Encephalopathy, neonatal severe 300673)
- BLM: green, (biallelic; Bloom syndrome	(MIM#210900)) PMID:30214071 PMID:29056561
- ASPNAT: red, (biallelic; N-acetylaspartate deficiency - MIM#614063) PMID:11310630 PMID:19807691
- CDC6: green, (biallelic; Meier-Gorlin syndrome 5	(MIM#613805)) PMID:21358632 PMID:42496035
- TSEN34: red, (biallelic; Pontocerebellar hypoplasia type 2C, MIM# 612390) PMID:18711368
- TUBB2B (tubulin beta 2B class IIb): green, (monoallelic; Cortical dysplasia, complex, with other brain malformations 7 MIM#610031) PMID:19465910 PMID:22333901
- NHEJ1: green, (biallelic; Severe combined immunodeficiency with microcephaly, growth retardation, and sensitivity to ionizing radiation, MIM# 611291; Cernunnos-XLF deficiency MONDO:00126) PMID:30898087 PMID:30666249
- STAMBP: green, (biallelic; Microcephaly-capillary malformation syndrome, MIM# 614261; MONDO:0013659) PMID:23542699 PMID:31638258
- PRDM15: green, (biallelic; Galloway-Mowat syndrome MONDO:0009627, PRDM15-related) PMID:31950080
- SELENOI: green, (biallelic; Spastic paraplegia 81, autosomal recessive, MIM# 618768) PMID:39806532 PMID:29500230
- MSMO1: green, (biallelic; Microcephaly, congenital cataract, and psoriasiform dermatitis, MIM# 616834; MONDO:0014793) PMID:21285510 PMID:24144731
- CHKA: green, (biallelic; Neurodevelopmental disorder with microcephaly, movement abnormalities, and seizures, MIM#620023) PMID:35202461
- TRAPPC6B: green, (biallelic; Neurodevelopmental disorder with microcephaly, epilepsy, and brain atrophy, MIM# 617862) PMID:28626029 PMID:28397838
- LHX2: green, (monoallelic; Neurodevelopmental disorder (MONDO: 0700092))
- PDHA1: green, (x-linked; Pyruvate dehydrogenase E1-alpha deficiency, MIM#	312170) PMID:8032855
- SLC2A1: green, (both monoallelic and biallelic; GLUT1 deficiency syndrome 1, infantile onset, severe, MIM# 606777)
- TTC14: red, (biallelic; Neurodevelopmental disorder, MONDO:0700092, TTC14-related) PMID:42572047
- UBE3A: green, (monoallelic; Angelman syndrome MIM#105830)
- DCAF15: amber, (biallelic; Cornelia de Lange syndrome, MONDO:0016033, DCAF15-related)
- GOLGA2: green, (biallelic; Developmental delay with hypotonia, myopathy, and brain abnormalities, MIM 620240) PMID:26742501
- EFTUD2: green, (monoallelic; Mandibulofacial dysostosis, Guion-Almeida type, MIM# 610536; Mandibulofacial dysostosis-microcephaly syndrome MONDO:0012516) PMID:22305528 PMID:23188108
- SV2A: amber, (biallelic; Developmental and epileptic encephalopathy 113, MIM# 620772)
- AP4B1: green, (biallelic; Spastic paraplegia 47, autosomal recessive, MIM# 614066) PMID:21620353 PMID:22290197
- CRIPT: green, (biallelic; Short stature with microcephaly and distinctive facies (MIM#615789); Rothmund-Thomson syndrome MONDO:0010002) PMID:24389050 PMID:27250922
- NSD2: green, (monoallelic; Rauch-Steindl syndrome, MIM# 619695; Microcephaly) PMID:30345613 PMID:31171569
- TM2D3: green, (biallelic; Neurocardiorenal malformation syndrome, MIM# 621379) PMID:40449487
- PEDS1: amber, (biallelic; Neurodevelopmental disorder, MONDO:0700092, PEDS1-related) PMID:41491239
- MRE11: amber, (biallelic; Nijmegen breakage syndrome-like severe microcephaly) PMID:21227757
- FBRSL1: green, (monoallelic; Camptodactyly, impaired intellectual development, and facial dysmorphism syndrome, MIM# 621722) PMID:32424618 PMID:41232796
- HHAT: green, (biallelic; Nivelon-Nivelon-Mabille syndrome 600092) PMID:24784881 PMID:30912300
- MAEA: amber, (monoallelic; Neurodevelopmental disorder, MONDO:0700092, MAEA-related) PMID:40880485
- PUSL1: amber, (biallelic; Mitochondrial disease, MONDO:0044970, PUSL1-related) PMID:42598855
- SMC6 (structural maintenance of chromosomes 6): amber, (biallelic; Neurodevelopmental disorder, MONDO:0700092, SMC6-related)
- PPIL1 (peptidylprolyl isomerase like 1): green, (biallelic; Pontocerebellar hypoplasia, type 14, MIM# 619301; microcephaly) PMID:33220177
- KIF2A: green, (monoallelic; Cortical dysplasia, complex, with other brain malformations 3, MIM# 615411) PMID:23603762 PMID:27896282
- INPP4A: green, (biallelic; Neurodevelopmental disorder with growth impairment, quadriparesis, and poor or absent speech, MIM# 621354)
- XRCC4: green, (biallelic; Short stature, microcephaly, and endocrine dysfunction (MIM#616541)) PMID:25728776
- GON7: green, (biallelic; Galloway-Mowat syndrome 9, MIM# 619603) PMID:31481669
- ORC1 (origin recognition complex subunit 1): green, (biallelic; Meier-Gorlin syndrome 1, MIM# 224690; MONDO:0009143)
- YIPF5 (Yip1 domain family member 5): green, (biallelic; Microcephaly, epilepsy, and diabetes syndrome 2 , MIM#619278) PMID:33164986
- CRNKL1: green, (monoallelic; Microcephaly, progressive, with simplified gyral pattern and cerebellar hypoplasia, MIM# 621436) PMID:40857589
- NCAPD2: green, (biallelic; Microcephaly 21, primary, autosomal recessive; OMIM #617983) PMID:31056748 PMID:27737959
- MTSS2: green, (monoallelic; Intellectual developmental disorder with ocular anomalies and distinctive facial features	MIM#620086) PMID:39890443
- GINS3: green, (biallelic; Meier-Gorlin syndrome 9, MIM# 621512) PMID:35603789
- PDCD6IP: green, (biallelic; Microcephaly 29, primary, autosomal recessive, MIM# 620047)
- MCM7: amber, (biallelic; Syndromic disease, MONDO:0002254, MCM7-related; Meier-Gorlin syndrome) PMID:33654309 PMID:34059554
- CCND2: green, (monoallelic; Neurodevelopmental disorder, CCND2-related MONDO# 0700092; Microcephaly, MONDO# 0001149) PMID:34087052
- BPTF: green, (monoallelic; Neurodevelopmental disorder with dysmorphic facies and distal limb anomalies, MIM# 617755) PMID:28942966
- LAGE3: green, (x-linked; Galloway-Mowat syndrome 2, X-linked, MIM# 301006) PMID:28805828
- DYRK1A: green, (monoallelic; Mental retardation, autosomal dominant 7, MIM# 614104; MONDO:0013578) PMID:21294719 PMID:23160955
- UFM1: green, (biallelic; Leukodystrophy, hypomyelinating, 14 MIM#617899) PMID:28931644 PMID:29868776
- ATR: green, (biallelic; Seckel syndrome 1, MIM# 210600) PMID:12640452 PMID:19620979
- DROSHA: amber, (monoallelic; Neurodevelopmental disorder (MONDO#0700092), DROSHA-related) PMID:35405010
- NUP188: green, (biallelic; Sandestig-Stefanova syndrome, 618804; microcephaly) PMID:32021605 PMID:28726809
- AP4S1: green, (biallelic; Spastic paraplegia 52, autosomal recessive (MIM#614067)) PMID:21620353 PMID:25552650
- EXOC7: green, (biallelic; brain atrophy; seizures)
- BUB1B: green, (biallelic; Mosaic variegated aneuploidy syndrome 1 (MIM#257300)) PMID:18548531 PMID:21190457
- WDR47: green, (biallelic; Complex neurodevelopmental disorder MONDO:0100038, WDR47-related) PMID:39609633
- DRG1 (developmentally regulated GTP binding protein 1): green, (biallelic; Tan-Almurshedi syndrome, MIM# 620641)
- ERCC5: amber, (biallelic; Cerebrooculofacioskeletal syndrome 3 MIM#616570) PMID:32052936 PMID:24700531
- TTI1: green, (biallelic; Neurodevelopmental disorder with microcephaly and movement abnormalities, MIM# 620445) PMID:36724785
- NOP58: red, (biallelic; Neurodevelopmental disorder, MONDO:0700092, NOP58-related) PMID:41383020
- TMEM167A: green, (biallelic; Microcephaly, epilepsy, and diabetes syndrome MONDO:0100328, TMEM167A-related)
- SNAPIN: green, (biallelic; Neurodevelopmental disorder with structural brain abnormalities and craniofacial abnormalities, MIM# 621393) PMID:40930097 PMID:26539891
- AARS1: green, (biallelic; Epileptic encephalopathy, early infantile, 29, MIM# 616339) PMID:28493438 PMID:25817015
- TEDC1: green, (biallelic; Primary microcephaly, MONDO:0016660) PMID:39979680 PMID:38252227
- ERCC6: green, (biallelic; Cockayne syndrome, type B, MIM#133540; Cerebrooculofacioskeletal syndrome 1, MIM#214150)
- SLX4: green, (biallelic; Fanconi anemia, complementation group P, MIM#613951)
- AIRIM (AFG2 interacting ribosome maturation factor): green, (biallelic; Neurodevelopmental disorder, MONDO:0700092, C1orf109-related) PMID:40760247
- MCM6: amber, (monoallelic; Neurodevelopmental disorder, MONDO:0700092, MCM6-related)
- FANCD2: green, (biallelic; Fanconi anemia 227646)
- KIF21B: green, (monoallelic; Neurodevelopmental disorder MONDO:0700092, KIF21B-related) PMID:32415109
- NALCN: green, (both monoallelic and biallelic; Congenital contractures of the limbs and face, hypotonia, and developmental delay - MIM#616266; Hypotonia, infantile, with psychomotor retardation and character) PMID:25683120 PMID:23749988
- PLK4: green, (biallelic; Microcephaly and chorioretinopathy, autosomal recessive, 2, MIM# 616171) PMID:25344692 PMID:25320347
- YIF1B (Yip1 interacting factor homolog B, membrane trafficking protein): green, (biallelic; Kaya-Barakat-Masson syndrome, MIM# 619125; Central hypotonia) PMID:32006098 PMID:26077767
- PPP1R15B: green, (biallelic; Microcephaly, short stature, and impaired glucose metabolism 2, MIM# 616817) PMID:38159565 PMID:26159176
- PAFAH1B1: green, (monoallelic; Lissencephaly 1, MIM# 607432; Subcortical laminar heterotopia, MIM# 607432) PMID:11754098 PMID:18285425
- NUF2: red, (monoallelic; microcephaly; short stature) PMID:33721060
- CEP152: green, (biallelic; Microcephaly 9, primary, autosomal recessive, MIM# 614852; MONDO:0013923) PMID:20598275 PMID:22775483
- RAD21: green, (monoallelic; Cornelia de Lange syndrome 4, MIM#	614701) PMID:22633399 PMID:32193685
- AGMO: green, (biallelic; Neurodevelopmental disorder, MONDO:0700092, AGMO-related) PMID:31555905 PMID:27000257
- NBN: green, (biallelic; Nijmegen breakage syndrome, MIM# 251260; MONDO:0009623) PMID:33488600 PMID:33082212
- MED29: amber, (biallelic; Pontocerebellar hypoplasia, MONDO:0020135, MED29-related)
- KIFBP: green, (biallelic; Goldberg-Shprintzen megacolon syndrome, MIM#	609460) PMID:23427148
- H4C3: green, (monoallelic; Tessadori-van Haaften neurodevelopmental syndrome 1 MIM#619758) PMID:28920961
- MT-TW: green, (mitochondrial; Mitochondrial disease (MONDO:0044970), MT-TW-related) PMID:7695240 PMID:9266739
